# Detroit 562

Organism: Homo sapiens
Source: Enrichr library DepMap WG CRISPR Screens Broad CellLines 2019
Set type: genes whose CRISPR knockout reduces the fitness of a cancer cell line
Resource: https://depmap.org/

Genes (360):
ABCC3, ABCG1, ACACA, ACLY, ACTG1, ADAR, ADNP, AGPAT1, AHCYL1, ALDH18A1, ALG8, ANKRD17, ANKRD31, AP1G2, ARF1, ARHGAP5, ARHGEF7, ARID1A, ARID2, ARID3A, ASPM, ATG2A, ATIC, ATP1B3, ATP5MG,
ATP5PB, BEGAIN, BIRC6, BPTF, BRMS1, BRPF1, BSCL2, BTAF1, C17orf58, C8orf33, CAD, CARS2, CASC3, CBFB, CCDC144NL, CCDC78, CCNC, CCND3, CCP110, CCS, CDCA3, CENPP, CEP57, CERCAM, CHKA,
CHLSN, CHRM4, CLK2, COA4, COA5, COA6, COQ5, COQ7, COX16, CPNE5, CSDE1, CSKMT, CTBP2, CTU1, CUL7, CWC25, DARS2, DBNDD1, DCPS, DCUN1D5, DDX19B, DDX28, DDX39B, DFFB, DNAJB12,
DNM1, DPF2, DPH1, DPPA3, DROSHA, EHBP1L1, ELOVL1, EPC2, ERBB2, EXT1, EXT2, F2, FAM219A, FBXO45, FECH, FH, FIS1, FLOT1, FOXL2, FPGS, GFPT1, GGT1, GJD4, GNG3, GNL1,
GNPNAT1, GOLGA8N, GPATCH1, GPR137C, GPRIN2, GRHL2, GRK2, GSTP1, H2AC14, H2BC10, H2BC12, H2BC3, H3C3, H4C12, HSBP1, HSPA1A, IBA57, IER3, IGF2BP3, IHO1, IL17D, IPPK, IRF2, ITGA3, ITGB1,
ITIH4, KBTBD2, KCNA10, KDM4D, KIF20A, KIF22, KLF7, KMT2D, KNG1, KPNA6, KRAS, KRT17, KRTAP5-9, LCN10, LEO1, LIG1, LIG3, LIN52, LIN54, LPAR2, LRFN4, LRRC15, LRRC32, LSM10, LST1,
LTB4R2, LTBP3, LYRM2, MAD2L1BP, MADCAM1, MADD, MAP3K11, MARCHF5, MDC1, MED31, MEN1, MIDN, MINDY2, MMP10, MOK, MRGPRE, MRM2, MRPL22, MRPL23, MRPL37, MRPL44, MRPL47, MRPL48, MRPS2, MRPS30,
MT2A, MTCH2, MTERF4, MTFP1, MTG1, MYB, MYBPC3, NAGLU, NARS2, NBPF15, NCR2, NDUFAF1, NDUFAF7, NDUFB3, NDUFB7, NDUFB9, NDUFC2, NDUFS1, NDUFS3, NDUFS8, NFE2L2, NHLRC1, NME6, NMNAT1, NPAS4,
NSUN4, NUBPL, OBP2A, OGDH, OGFOD1, OPA1, OR1E2, OR3A3, OR4F16, OR4N2, OR5H1, OST4, OTX1, OVCA2, P2RY2, P2RY6, P4HA3, PACS1, PAICS, PBLD, PBRM1, PCNX3, PDE12, PDSS2, PEF1,
PEX39, PEX6, PFAS, PFDN4, PGM3, PHETA2, PHGDH, PIGH, PIK3CA, PITPNM1, PMM2, POLG, POLQ, POLR1G, PPME1, PRAMEF17, PSAT1, PTMA, PTP4A1, QRICH1, RAB10, RAD1, RASSF4, RBM12, RBM15,
RBM23, RBM33, RCOR2, REEP1, RELA, RFK, RHOA, RMND5A, RNASEH1, RNASEH2A, RNF123, RPUSD3, SACK1C, SCAF11, SCAF8, SCAND1, SCO1, SCYL1, SGPP1, SH3PXD2A, SIPA1, SLC1A5, SLC25A1, SLC25A29, SLC35B2,
SLC35G6, SLMAP, SMARCA4, SNRPA, SNRPB2, SOX15, SOX2, SP1, SP3, SPAG5, SPATS1, SPICE1, SPINT2, SPTLC2, SPTSSA, SREBF1, SREK1, STAMBP, STN1, STX4, STXBP1, STXBP3, SUPT20H, SYCP1, SYNCRIP,
SYT12, SYT15, TADA1, TADA2B, TAF12, TAF13, TAF5L, TAF6L, TBC1D10C, TBC1D29P, TBP, TEAD3, TEAD4, TEPSIN, TFAP4, TFG, TIMM17A, TM2D2, TMEM240, TP53BP1, TPBGL, TPM4, TRAF2, TREML2, TRIM49C,
TRIP13, TRIT1, TRMT10C, TRMT61A, TRMT61B, TRNAU1AP, TRNP1, TSC22D2, TUBB4B, TULP1, TYMS, UBE2C, UBE2J2, UBE2O, UCN, UMPS, UPF3A, UQCC1, UQCC2, UXS1, VPS45, VPS54, VSTM5, VWCE, WARS2,
WDR48, WDR59, WDTC1, XPOT, XYLT2, YME1L1, ZBTB7A, ZNF506, ZNRD2, ZRANB1
